GO term: coenzyme A transmembrane transport
Species: Macaca mulatta
Database: Gene Ontology annotations
Description: The process in which coenzyme A is transported across a membrane. Coenzyme A, 3'-phosphoadenosine-(5')diphospho(4')pantatheine, is an acyl carrier in many acylation and acyl-transfer reactions in which the intermediate is a thiol ester.
Identifier: GO:0035349
Synonyms: coenzyme A membrane transport
Parent terms: is a coenzyme A transport; is a purine-containing compound transmembrane transport
Child terms with annotated genes: mitochondrial coenzyme A transmembrane transport (1)
Aspect: biological process
Evidence codes: IEA electronic annotation

Genes annotated directly (2):
- SLC25A17 (solute carrier family 25 member 17): involved in, IEA
- SLC25A42 (solute carrier family 25 member 42): involved in, IEA
